Organism: Dictyostelium discoideum
Source: Gene Ontology annotations
Aspect: molecular function
Evidence codes: IBA biological aspect of ancestor; IEA electronic annotation; ISS sequence or structural similarity

Genes annotated directly (1):
- purL: enables, IEA; ISS; IBA

GO term: phosphoribosylformylglycinamidine synthase activity
Catalysis of the reaction: N(2)-formyl-N(1)-(5-phospho-D-ribosyl)glycinamide + L-glutamine + ATP + H2O = 2-(formamido)-N(1)-(5-phospho-D-ribosyl)acetamidine + L-glutamate + ADP + 2 H+ + phosphate.
Identifier: GO:0004642
Parent terms: is a carbon-nitrogen ligase activity, with glutamine as amido-N-donor
